neurodevelopmental disorder with speech impairment and dysmorphic facies
Rattus norvegicus, Rat Genome Database disease ontology annotations

A autosomal dominant intellectual developmental disorder characterized by developmental delay associated with mild to moderately impaired intellectual development or learning difficulties, behavioral or psychiatric abnormalities, and delayed speech and language acquisition that has material basis in heterozygous mutation in the SETD1A gene on chromosome 16p11.

Identifier: DOID:0070417
Synonyms: NEDSID
Parent terms: is a autosomal dominant intellectual developmental disorder; is a Facies; is a speech disorder
Evidence codes: ISO sequence orthology

Genes annotated directly (1):
- Setd1a (SET domain containing 1A, histone lysine methyltransferase): ISO from OMIM; ISO from ClinVar PMID:24853937
